RNA Polymerase I Promoter Escape R-HSA-73772
Homo sapiens, Enrichr library Reactome 2022

Set type: genes taking part in a curated pathway
Resource: https://reactome.org/download-data

Genes (59):
POLR2H, H2BC15, H2AC19, H2BC9, H2AC6, RRN3, POLR2K, H2AX, H2AC4, H2AZ1, POLR2F, H2AZ2, TBP, ERCC2, H2BC3, CDK7, POLR1G, GTF2H4, GTF2H2, H2BC21, POLR1H, CCNH, CBX3, POLR1F, GTF2H5,
H2BC5, MNAT1, H3C13, H2BC12, H2BC13, ERCC3, TAF1D, GTF2H3, TAF1A, H2AC7, H2BC12L, H3-3B, POLR2E, TAF1B, H2BC17, TAF1C, GTF2H1, H2AC20, H2AB1, UBTF, H3C7, POLR2L, H4C15, H2BC1, H2BC4,
POLR1A, POLR1E, H2BC14, H2AC14, H2AJ, POLR1B, H2BC26, H2BC11, POLR1D
